Alzheimer disease 2
Homo sapiens, GenCC gene-disease validity submissions

Identifier: MONDO:0007089

Genes (1):
- APOE (apolipoprotein E): definitive (autosomal dominant, Ambry Genetics); limited (unknown, Labcorp Genetics (formerly Invitae)) PMID:18549781 PMID:23022896
